# Abnormal Aortic Morphology

Organism: Homo sapiens
Source: Harmonizome dataset DisGeNET Gene-Disease Associations
Set type: disease
Association: gene-disease associations curated from genetic association studies
Measurement: genetic association by data aggregation from genome-wide association and other genetic association studies

Genes (29):
- ABCC9 (ATP binding cassette subfamily C member 9)
- BRCA1 (BRCA1 DNA repair associated)
- BRCA2 (BRCA2 DNA repair associated)
- BRIP1 (BRCA1 interacting DNA helicase 1)
- ERCC4 (ERCC excision repair 4, endonuclease catalytic subunit)
- FANCA (FA complementation group A)
- FANCB (FA complementation group B)
- FANCC (FA complementation group C)
- FANCD2 (FA complementation group D2)
- FANCE (FA complementation group E)
- FANCF (FA complementation group F)
- FANCG (FA complementation group G)
- FANCI (FA complementation group I)
- FANCL (FA complementation group L)
- FANCM (FA complementation group M)
- GATA4 (GATA binding protein 4)
- HDAC4 (histone deacetylase 4)
- LEMD3 (LEM domain containing 3)
- MAD2L2 (mitotic arrest deficient 2 like 2)
- NXN (nucleoredoxin)
- PALB2 (partner and localizer of BRCA2)
- RAD51 (RAD51 recombinase)
- RAD51C (RAD51 paralog C)
- RFWD3 (ring finger and WD repeat domain 3)
- ROR2 (ROR family WNT receptor 2)
- SLX4 (SLX4 structure-specific endonuclease subunit)
- TBX5 (T-box transcription factor 5)
- UBE2T (ubiquitin conjugating enzyme E2 T)
- XRCC2 (X-ray repair cross complementing 2)

Link: https://www.disgenet.org/browser/0/1/0/C4025756
